# PMC8566343-Table 5.Xlsx-S Downvsp down-Gene Name

Organism: Homo sapiens
Source: Enrichr library Rummagene signatures
Set type: gene sets mined from supplementary tables of open-access papers
Resource: https://rummagene.com/

Labelled down (10):
COMTD1 BPHL HSPD1 ALDH1L2 LAP3 COX17 GBE1 ACSS2 ACSF2 VWA8

Study: PMC8566343
